Set: Abnormal Forebrain Morphology (MP:0000783)
Species: Mus musculus
Database: Enrichr library KOMP2 Mouse Phenotypes 2022
Set type: genes associated with a phenotype
Resource: https://www.mousephenotype.org/

Genes (12):
- Snx3 (sorting nexin 3)
- Ranbp1 (RAN binding protein 1)
- Rexo1 (REX1, RNA exonuclease 1)
- Bbox1 (gamma-butyrobetaine hydroxylase 1)
- Inpp5e (inositol polyphosphate-5-phosphatase E)
- Mtf1 (metal response element binding transcription factor 1)
- Anapc15 (anaphase promoting complex C subunit 15)
- Pkmyt1 (protein kinase, membrane associated tyrosine/threonine 1)
- Cecr2 (CECR2, histone acetyl-lysine reader)
- Cgn (cingulin)
- Slc25a1 (solute carrier family 25 (mitochondrial carrier, citrate transporter), member 1)
- Togaram1 (TOG array regulator of axonemal microtubules 1)
